Organism: Mus musculus
Source: miEAA, GO Annotations indirect mature

microRNAs (20):
mmu-miR-1187, mmu-miR-124-3p, mmu-miR-143-3p, mmu-miR-24-3p, mmu-miR-26a-5p, mmu-miR-301b-3p, mmu-miR-3062-5p, mmu-miR-340-5p, mmu-miR-425-5p, mmu-miR-466a-5p, mmu-miR-466d-5p, mmu-miR-466e-5p, mmu-miR-466i-5p, mmu-miR-466k, mmu-miR-466l-5p, mmu-miR-466p-5p, mmu-miR-541-5p, mmu-miR-712-5p, mmu-miR-7b-5p, mmu-miR-9-5p

microRNA set: response to auditory stimulus (GO:0010996)
